Organism: Homo sapiens
Source: TFLink, small- and large-scale evidence (part 4 of 5)

Targets, continued:
PHF8, PHGDH, PHGR1, PHIP, PHKA1, PHKA2, PHKB, PHKG1, PHKG2, PHLDA1, PHLDA2, PHLDA3, PHLDB1, PHLDB2, PHLDB3, PHLPP1, PHLPP2, PHOSPHO1, PHOSPHO2, PHOX2A, PHPT1, PHRF1, PHTF1, PHTF2, PHYH,
PHYHD1, PHYHIP, PHYHIPL, PHYKPL, PI16, PI3, PI4K2A, PI4K2B, PI4KA, PI4KB, PIANP, PIAS1, PIAS2, PIAS3, PIAS4, PIBF1, PICALM, PICK1, PIDD1, PIERCE1, PIERCE2, PIEZO1, PIEZO2, PIF1, PIGA,
PIGB, PIGBOS1, PIGC, PIGF, PIGG, PIGH, PIGK, PIGL, PIGM, PIGN, PIGO, PIGP, PIGQ, PIGS, PIGT, PIGU, PIGV, PIGW, PIGX, PIGZ, PIH1D1, PIH1D2, PIK3AP1, PIK3C2A, PIK3C2B,
PIK3C2G, PIK3C3, PIK3CA, PIK3CB, PIK3CD, PIK3CG, PIK3IP1, PIK3R1, PIK3R2, PIK3R3, PIK3R4, PIK3R5, PIKFYVE, PILRA, PILRB, PIM1, PIM2, PIM3, PIMREG, PIN1, PIN4, PINK1, PINLYP, PINX1, PIP4K2A,
PIP4K2B, PIP4K2C, PIP4P1, PIP4P2, PIP5K1A, PIP5K1B, PIP5K1C, PIP5KL1, PIPOX, PIR, PISD, PITHD1, PITPNA, PITPNB, PITPNC1, PITPNM1, PITPNM2, PITPNM3, PITRM1, PITX1, PITX2, PITX3, PIWIL1, PIWIL2, PIWIL3,
PIWIL4, PJA1, PJA2, PJVK, PKD1, PKD1L1, PKD1L2, PKD2, PKD2L1, PKD2L2, PKDCC, PKHD1L1, PKIB, PKIG, PKLR, PKM, PKMYT1, PKN1, PKN2, PKN3, PKNOX1, PKNOX2, PKP1, PKP2, PKP3,
PKP4, PLA2G12A, PLA2G15, PLA2G1B, PLA2G2C, PLA2G2E, PLA2G3, PLA2G4A, PLA2G4B, PLA2G4C, PLA2G4D, PLA2G4F, PLA2G6, PLA2G7, PLA2R1, PLAA, PLAAT3, PLAAT4, PLAAT5, PLAC1, PLAC8, PLAC9, PLAG1, PLAGL1, PLAGL2,
PLAT, PLAU, PLAUR, PLB1, PLBD1, PLBD2, PLCB1, PLCB2, PLCB3, PLCB4, PLCD1, PLCD3, PLCD4, PLCE1, PLCG1, PLCG2, PLCH1, PLCH2, PLCL1, PLCL2, PLCXD1, PLCXD2, PLCZ1, PLD1, PLD2,
PLD3, PLD5, PLD6, PLEC, PLEK2, PLEKHA1, PLEKHA2, PLEKHA3, PLEKHA4, PLEKHA5, PLEKHA6, PLEKHA7, PLEKHA8, PLEKHB1, PLEKHB2, PLEKHD1, PLEKHF1, PLEKHF2, PLEKHG1, PLEKHG2, PLEKHG3, PLEKHG4, PLEKHG4B, PLEKHG5, PLEKHG6,
PLEKHH1, PLEKHH2, PLEKHH3, PLEKHJ1, PLEKHM1, PLEKHM2, PLEKHM3, PLEKHN1, PLEKHO1, PLEKHO2, PLGRKT, PLIN1, PLIN2, PLIN3, PLIN4, PLIN5, PLK1, PLK2, PLK3, PLK4, PLK5, PLLP, PLOD1, PLOD2, PLOD3,
PLP1, PLP2, PLPBP, PLPP1, PLPP2, PLPP3, PLPP4, PLPP5, PLPP6, PLPP7, PLPPR1, PLPPR2, PLPPR3, PLPPR5, PLRG1, PLS1, PLS3, PLSCR1, PLSCR2, PLSCR3, PLSCR4, PLTP, PLVAP, PLXDC1, PLXNA1,
PLXNA2, PLXNA3, PLXNA4, PLXNB1, PLXNB2, PLXNB3, PLXNC1, PLXND1, PM20D2, PMAIP1, PMCH, PMEL, PMEPA1, PMF1, PMFBP1, PML, PMM1, PMM2, PMP2, PMP22, PMPCA, PMPCB, PMS1, PMS2, PMVK,
PNCK, PNISR, PNKD, PNKP, PNLDC1, PNLIPRP2, PNMA1, PNMA2, PNMA3, PNMA6E, PNMA8A, PNMA8B, PNMA8C, PNMT, PNN, PNO1, PNP, PNPLA1, PNPLA2, PNPLA3, PNPLA4, PNPLA5, PNPLA6, PNPLA7, PNPLA8,
PNPO, PNPT1, PNRC1, PNRC2, POC1A, POC1B, POC1B-GALNT4, POC5, PODN, PODNL1, PODXL, PODXL2, POFUT1, POFUT2, POFUT3, POFUT4, POGK, POGLUT1, POGLUT2, POGLUT3, POGZ, POLA1, POLA2, POLB, POLD1,
POLD2, POLD3, POLD4, POLDIP2, POLDIP3, POLE, POLE2, POLE3, POLE4, POLG, POLG2, POLH, POLI, POLK, POLL, POLM, POLN, POLQ, POLR1A, POLR1B, POLR1C, POLR1D, POLR1E, POLR1F, POLR1G,
POLR1H, POLR2A, POLR2B, POLR2C, POLR2D, POLR2E, POLR2F, POLR2G, POLR2H, POLR2I, POLR2J, POLR2J2, POLR2J3, POLR2K, POLR2L, POLR2M, POLR3A, POLR3B, POLR3C, POLR3D, POLR3E, POLR3F, POLR3G, POLR3GL, POLR3H,
POLR3K, POLRMT, POM121, POM121C, POM121L2, POMC, POMGNT1, POMGNT2, POMK, POMP, POMT1, POMT2, POMZP3, PON1, PON2, PON3, POP1, POP4, POP5, POP7, POPDC1, POPDC3, POR, PORCN, POT1,
POTEH, POU2AF1, POU2AF3, POU2F1, POU2F2, POU2F3, POU3F1, POU3F2, POU3F3, POU4F1, POU4F2, POU4F3, POU5F1, POU5F2, POU6F1, PPA1, PPA2, PPAN, PPARA, PPARD, PPARG, PPARGC1A, PPARGC1B, PPAT, PPCDC,
PPCS, PPDPF, PPDPFL, PPEF1, PPFIA1, PPFIA3, PPFIA4, PPFIBP1, PPFIBP2, PPHLN1, PPIA, PPIB, PPIC, PPID, PPIE, PPIF, PPIG, PPIH, PPIL1, PPIL2, PPIL3, PPIL4, PPIL6, PPIP5K2, PPL,
PPM1A, PPM1B, PPM1D, PPM1E, PPM1F, PPM1G, PPM1H, PPM1J, PPM1K, PPM1L, PPM1M, PPM1N, PPME1, PPOX, PPP1CA, PPP1CB, PPP1CC, PPP1R10, PPP1R11, PPP1R12A, PPP1R12B, PPP1R12C, PPP1R13B, PPP1R13L, PPP1R14A,
PPP1R14B, PPP1R14C, PPP1R14D, PPP1R15A, PPP1R15B, PPP1R16A, PPP1R16B, PPP1R18, PPP1R1A, PPP1R1B, PPP1R1C, PPP1R2, PPP1R21, PPP1R26, PPP1R27, PPP1R2B, PPP1R2C, PPP1R35, PPP1R36, PPP1R37, PPP1R3A, PPP1R3B, PPP1R3C, PPP1R3D, PPP1R3E,
PPP1R3F, PPP1R3G, PPP1R42, PPP1R7, PPP1R8, PPP1R9A, PPP1R9B, PPP2CA, PPP2CB, PPP2R1A, PPP2R1B, PPP2R2A, PPP2R2B, PPP2R2C, PPP2R2D, PPP2R3A, PPP2R3B, PPP2R3C, PPP2R5A, PPP2R5B, PPP2R5C, PPP2R5D, PPP2R5E, PPP3CA, PPP3CB,
PPP3CC, PPP3R1, PPP4C, PPP4R1, PPP4R2, PPP4R3A, PPP4R3B, PPP4R4, PPP5C, PPP5D1P, PPP6C, PPP6R1, PPP6R2, PPP6R3, PPRC1, PPT1, PPT2, PPTC7, PPWD1, PQBP1, PRAC2, PRADC1, PRAF2, PRAG1, PRAM1,
PRAME, PRAP1, PRB2, PRC1, PRCC, PRCD, PRCP, PRDM1, PRDM10, PRDM11, PRDM12, PRDM14, PRDM15, PRDM16, PRDM2, PRDM4, PRDM5, PRDM6, PRDM8, PRDM9, PRDX1, PRDX2, PRDX3, PRDX4, PRDX5,
PRDX6, PREB, PRELID1, PRELID2, PRELID3A, PRELID3B, PREP, PREPL, PREX1, PREX2, PRF1, PRH1, PRICKLE1, PRICKLE2, PRICKLE3, PRICKLE4, PRIM1, PRIM2, PRIMA1, PRIMPOL, PRKAA1, PRKAA2, PRKAB1, PRKAB2, PRKACA,
PRKACB, PRKAG1, PRKAG2, PRKAG3, PRKAR1A, PRKAR1B, PRKAR2A, PRKAR2B, PRKCA, PRKCB, PRKCD, PRKCE, PRKCG, PRKCH, PRKCI, PRKCQ, PRKCSH, PRKCZ, PRKD1, PRKD2, PRKD3, PRKDC, PRKG2, PRKN, PRKRA,
PRKRIP1, PRKX, PRLHR, PRLR, PRM1, PRM2, PRM3, PRMT1, PRMT2, PRMT2IP, PRMT3, PRMT5, PRMT6, PRMT7, PRMT8, PRMT9, PRNP, PROC, PROCA1, PROCR, PRODH2, PROK2, PROKR1, PROKR2, PROM1,
PROM2, PRORP, PROS1, PROSER1, PROSER2, PROSER3, PROX1, PROZ, PRP4K, PRPF18, PRPF19, PRPF3, PRPF31, PRPF38A, PRPF38B, PRPF39, PRPF4, PRPF40A, PRPF40B, PRPF6, PRPF8, PRPH, PRPS1, PRPS2, PRPSAP1,
PRPSAP2, PRR11, PRR12, PRR13, PRR14, PRR14L, PRR15, PRR16, PRR19, PRR22, PRR23A, PRR23B, PRR23E, PRR25, PRR27, PRR29, PRR3, PRR34, PRR35, PRR36, PRR4, PRR5, PRR5-ARHGAP8, PRR5L, PRR7,
PRRC1, PRRC2A, PRRC2B, PRRC2C, PRRG1, PRRG2, PRRG3, PRRG4, PRRT1, PRRT1B, PRRT2, PRRT3, PRRT4, PRRX2, PRSS12, PRSS16, PRSS2, PRSS21, PRSS22, PRSS23, PRSS27, PRSS3, PRSS35, PRSS36, PRSS38,
PRSS41, PRSS42P, PRSS45P, PRSS48, PRSS50, PRSS51, PRSS56, PRSS57, PRSS58, PRSS8, PRTG, PRTN3, PRUNE1, PRUNE2, PRX, PRXL2A, PRXL2B, PRXL2C, PSAP, PSAPL1, PSAT1, PSCA, PSD, PSD2, PSD3,
PSD4, PSEN1, PSEN2, PSENEN, PSG4, PSIP1, PSKH1, PSKH2, PSMA1, PSMA2, PSMA3, PSMA4, PSMA5, PSMA6, PSMA7, PSMA8, PSMB1, PSMB10, PSMB11, PSMB2, PSMB3, PSMB4, PSMB5, PSMB6, PSMB7,
PSMB8, PSMB9, PSMC1, PSMC2, PSMC3, PSMC3IP, PSMC4, PSMC5, PSMC6, PSMD1, PSMD10, PSMD11, PSMD12, PSMD13, PSMD14, PSMD2, PSMD3, PSMD4, PSMD5, PSMD6, PSMD7, PSMD8, PSMD9, PSME1, PSME2,
PSME3, PSME3IP1, PSME4, PSMF1, PSMG1, PSMG2, PSMG3, PSMG4, PSORS1C1, PSPC1, PSPH, PSRC1, PSTK, PSTPIP1, PSTPIP2, PTAFR, PTAR1, PTBP1, PTBP2, PTBP3, PTCD1, PTCD2, PTCD3, PTCH1, PTCH2,
PTCHD1, PTCRA, PTDSS1, PTDSS2, PTEN, PTGDR, PTGDS, PTGER1, PTGER2, PTGER3, PTGER4, PTGES, PTGES2, PTGES3, PTGES3L, PTGFR, PTGFRN, PTGIS, PTGR1, PTGR2, PTGR3, PTGS1, PTGS2, PTH1R, PTH2,
PTH2R, PTHLH, PTK2, PTK2B, PTK6, PTK7, PTMA, PTMS, PTOV1, PTP4A1, PTP4A2, PTP4A3, PTPA, PTPDC1, PTPMT1, PTPN1, PTPN11, PTPN12, PTPN13, PTPN14, PTPN18, PTPN2, PTPN20, PTPN21, PTPN22,
PTPN23, PTPN3, PTPN4, PTPN5, PTPN6, PTPN7, PTPN9, PTPRA, PTPRB, PTPRC, PTPRCAP, PTPRD, PTPRE, PTPRF, PTPRG, PTPRH, PTPRJ, PTPRK, PTPRM, PTPRN, PTPRN2, PTPRO, PTPRR, PTPRS, PTPRU,
PTPRZ1, PTRH1, PTRH2, PTRHD1, PTS, PTTG1, PTTG1IP, PTX3, PTX4, PUDP, PUF60, PUM1, PUM2, PUM3, PURA, PURB, PURG, PUS1, PUS10, PUS3, PUS7, PUS7L, PUSL1, PVALB, PVALEF,
PVR, PVRIG, PWP1, PWP2, PWWP2A, PWWP2B, PWWP3A, PXDC1, PXDN, PXDNL, PXK, PXMP2, PXN, PXT1, PXYLP1, PYCARD, PYCR1, PYCR2, PYCR3, PYDC1, PYGB, PYGL, PYGM, PYGO1, PYGO2,
PYHIN1, PYM1, PYROXD1, PYROXD2, PYURF, PZP, QARS1, QDPR, QKI, QNG1, QPCT, QPCTL, QPRT, QRFP, QRFPR, QRICH1, QRICH2, QRSL1, QSER1, QSOX1, QSOX2, QTGAL, QTMAN, QTRT1, QTRT2,
R3HCC1, R3HCC1L, R3HDM1, R3HDM2, R3HDM4, R3HDML, RAB10, RAB11A, RAB11B, RAB11FIP1, RAB11FIP2, RAB11FIP3, RAB11FIP4, RAB11FIP5, RAB12, RAB13, RAB14, RAB15, RAB17, RAB18, RAB19, RAB1A, RAB1B, RAB20, RAB21,
RAB22A, RAB23, RAB24, RAB26, RAB27A, RAB27B, RAB28, RAB29, RAB2A, RAB2B, RAB30, RAB31, RAB32, RAB33A, RAB33B, RAB34, RAB35, RAB36, RAB37, RAB38, RAB39A, RAB3A, RAB3B, RAB3C, RAB3D,
RAB3GAP1, RAB3GAP2, RAB3IL1, RAB3IP, RAB40AL, RAB40B, RAB40C, RAB42, RAB43, RAB44, RAB4A, RAB4B, RAB5A, RAB5B, RAB5C, RAB5IF, RAB6A, RAB6B, RAB7A, RAB7B, RAB8A, RAB8B, RAB9A, RAB9B, RABAC1,
RABEP1, RABEP2, RABEPK, RABGAP1, RABGAP1L, RABGEF1, RABGGTA, RABGGTB, RABIF, RABL2A, RABL2B, RABL3, RABL6, RAC1, RAC2, RAC3, RACGAP1, RACK1, RAD1, RAD17, RAD18, RAD21, RAD21L1, RAD23A, RAD23B,
RAD50, RAD51, RAD51AP1, RAD51AP2, RAD51B, RAD51C, RAD51D, RAD52, RAD54B, RAD54L, RAD54L2, RAD9A, RAD9B, RADIL, RADX, RAE1, RAET1E, RAET1G, RAET1L, RAF1, RAG1, RAG2, RAI1, RAI14, RAI2,
RALA, RALB, RALBP1, RALGAPA1, RALGAPA2, RALGAPB, RALGDS, RALGPS1, RALGPS2, RALY, RALYL, RAMAC, RAMP1, RAMP2, RAMP3, RAN, RANBP1, RANBP10, RANBP17, RANBP2, RANBP3, RANBP3L, RANBP6, RANBP9, RANGAP1,
RANGRF, RAP1A, RAP1B, RAP1GAP, RAP1GAP2, RAP1GDS1, RAP2A, RAP2B, RAP2C, RAPGEF1, RAPGEF2, RAPGEF3, RAPGEF4, RAPGEF6, RAPGEFL1, RAPH1, RAPSN, RARA, RARB, RARG, RARRES1, RARRES2, RARS1, RARS2, RASA1,
RASA2, RASA3, RASA4, RASA4B, RASAL1, RASAL2, RASAL3, RASD1, RASD2, RASEF, RASGEF1A, RASGEF1B, RASGEF1C, RASGRF1, RASGRF2, RASGRP1, RASGRP2, RASGRP3, RASGRP4, RASIP1, RASL10B, RASL11A, RASL11B, RASL12, RASSF1,
RASSF10, RASSF2, RASSF3, RASSF4, RASSF5, RASSF6, RASSF7, RASSF8, RASSF9, RAVER1, RAVER2, RB1, RB1CC1, RBAK, RBAK-RBAKDN, RBBP4, RBBP5, RBBP6, RBBP7, RBBP8, RBBP8NL, RBBP9, RBCK1, RBFA, RBFOX1,
RBFOX2, RBFOX3, RBIS, RBKS, RBL1, RBL2, RBM10, RBM11, RBM12, RBM12B, RBM14, RBM15, RBM15B, RBM17, RBM18, RBM19, RBM20, RBM22, RBM23, RBM24, RBM25, RBM26, RBM27, RBM28, RBM3,
RBM33, RBM34, RBM38, RBM39, RBM4, RBM41, RBM42, RBM43, RBM44, RBM45, RBM46, RBM47, RBM48, RBM4B, RBM5, RBM6, RBM7, RBM8A, RBMS1, RBMS2, RBMS3, RBMX, RBMX2, RBMXL1, RBMXL2,
RBP1, RBP2, RBP4, RBP5, RBP7, RBPJ, RBPJL, RBPMS, RBPMS2, RBSN, RBX1, RC3H1, RC3H2, RCAN1, RCAN2, RCAN3, RCBTB1, RCBTB2, RCC1, RCC1L, RCC2, RCCD1, RCE1, RCHY1, RCL1,
RCN1, RCN2, RCN3, RCOR1, RCOR2, RCOR3, RCSD1, RCVRN, RDH10, RDH11, RDH13, RDH14, RDH5, RDH8, RDM1, RDX, REC114, REC8, RECK, RECQL, RECQL4, RECQL5, REDIC1, REEP1, REEP2,
REEP3, REEP4, REEP5, REEP6, REG3A, REG4, REL, RELA, RELB, RELCH, RELL1, RELL2, RELN, RELT, REM1, REN, RENBP, REPIN1, REPS1, REPS2, RER1, RERE, RERG, RESF1, RESP18,
REST, RET, RETREG1, RETREG2, RETREG3, RETSAT, REV1, REV3L, REX1BD, REXO1, REXO2, REXO4, REXO5, RFC1, RFC2, RFC3, RFC4, RFC5, RFESD, RFFL, RFK, RFLNA, RFNG, RFPL2, RFPL3,
RFPL3S, RFT1, RFTN1, RFTN2, RFWD3, RFX1, RFX2, RFX3, RFX4, RFX5, RFX7, RFX8, RFXANK, RFXAP, RGCC, RGL1, RGL2, RGL3, RGL4, RGMA, RGMB, RGN, RGP1, RGPD1, RGPD2,
RGPD3, RGPD4, RGPD8, RGS1, RGS10, RGS11, RGS12, RGS14, RGS16, RGS17, RGS18, RGS19, RGS2, RGS20, RGS22, RGS3, RGS5, RGS6, RGS7, RGS7BP, RGS8, RGS9, RGS9BP, RHBDD1, RHBDD2,
RHBDD3, RHBDF1, RHBDF2, RHBDL1, RHBDL2, RHBDL3, RHBG, RHCE, RHCG, RHEB, RHEBL1, RHEX, RHNO1, RHO, RHOA, RHOB, RHOBTB1, RHOBTB2, RHOBTB3, RHOC, RHOD, RHOF, RHOG, RHOH, RHOJ,
RHOQ, RHOT1, RHOT2, RHOV, RHPN1, RHPN2, RIBC1, RIBC2, RIC1, RIC3, RIC8A, RIC8B, RICTOR, RIDA, RIF1, RIGI, RIIAD1, RILP, RILPL1, RILPL2, RIMKLA, RIMKLB, RIMOC1, RIMS1, RIMS2,
RIMS3, RIMS4, RIN1, RIN3, RING1, RINL, RINT1, RIOK1, RIOK2, RIOK3, RIOX1, RIOX2, RIPK1, RIPK2, RIPK4, RIPOR1, RIPOR2, RIPOR3, RIPPLY1, RIPPLY3, RIT1, RITA1, RLBP1, RLF, RLIG1,
RLIM, RLN3, RMC1, RMDN1, RMDN2, RMDN3, RMI1, RMI2, RMND1, RMND5B, RMP64, RNASE11, RNASE2, RNASE4, RNASEH1, RNASEH2A, RNASEH2B, RNASEH2C, RNASEK, RNASEK-C17orf49, RNASEL, RNASET2, RND1, RND2, RND3,
RNF10, RNF103, RNF11, RNF111, RNF112, RNF113A, RNF114, RNF115, RNF121, RNF122, RNF123, RNF125, RNF126, RNF128, RNF13, RNF130, RNF135, RNF138, RNF139, RNF14, RNF141, RNF144A, RNF144B, RNF145, RNF146,
RNF149, RNF150, RNF157, RNF166, RNF167, RNF168, RNF169, RNF170, RNF175, RNF180, RNF181, RNF182, RNF185, RNF187, RNF19A, RNF19B, RNF2, RNF20, RNF207, RNF208, RNF212, RNF212B, RNF213, RNF214, RNF215,
RNF216, RNF217, RNF220, RNF222, RNF223, RNF224, RNF225, RNF227, RNF24, RNF25, RNF26, RNF31, RNF32, RNF34, RNF38, RNF39, RNF4, RNF40, RNF41, RNF43, RNF44, RNF5, RNF6, RNF7, RNF8,
RNFT1, RNFT2, RNGTT, RNH1, RNLS, RNMT, RNPC3, RNPEP, RNPEPL1, RNPS1, RO60, ROBO1, ROBO3, ROCK1, ROCK2, ROGDI, ROM1, ROMO1, ROPN1L, ROR1, ROR2, RORA, RORC, RP1, RP1L1,
RP2, RP9, RPA1, RPA2, RPA3, RPAIN, RPAP1, RPAP2, RPAP3, RPE, RPEL1, RPF1, RPF2, RPGR, RPGRIP1, RPGRIP1L, RPH3A, RPH3AL, RPIA, RPL10, RPL10A, RPL11, RPL12, RPL13, RPL13A,
RPL14, RPL15, RPL17, RPL17-C18orf32, RPL18, RPL18A, RPL19, RPL21, RPL22, RPL22L1, RPL23, RPL23A, RPL24, RPL26, RPL26L1, RPL27, RPL27A, RPL28, RPL29, RPL3, RPL30, RPL31, RPL32, RPL34, RPL35,
RPL35A, RPL36, RPL36A, RPL36A-HNRNPH2, RPL36AL, RPL37, RPL37A, RPL38, RPL39, RPL39L, RPL4, RPL41, RPL5, RPL6, RPL7, RPL7A, RPL7L1, RPL8, RPL9, RPLP0, RPLP1, RPLP2, RPN1, RPN2, RPP14,
RPP21, RPP25, RPP25L, RPP30, RPP38, RPP40, RPRD1A, RPRD1B, RPRD2, RPRM, RPRML, RPS10, RPS10-NUDT3, RPS11, RPS12, RPS13, RPS14, RPS15, RPS15A, RPS16, RPS17, RPS18, RPS19, RPS19BP1, RPS2,
RPS20, RPS21, RPS23, RPS24, RPS25, RPS26, RPS27, RPS27A, RPS27L, RPS28, RPS29, RPS3, RPS3A, RPS4X, RPS5, RPS6, RPS6KA1, RPS6KA2, RPS6KA3, RPS6KA4, RPS6KA5, RPS6KB1, RPS6KB2, RPS6KC1, RPS6KL1,
RPS7, RPS8, RPS9, RPSA, RPTOR, RPUSD1, RPUSD2, RPUSD3, RPUSD4, RRAD, RRAGA, RRAGB, RRAGC, RRAGD, RRAS, RRAS2, RRBP1, RREB1, RRM1, RRM2, RRM2B, RRN3, RRP1, RRP12, RRP15,
RRP1B, RRP36, RRP7A, RRP8, RRP9, RRS1, RS1, RSAD1, RSAD2, RSBN1, RSBN1L, RSF1, RSKR, RSL1D1, RSL24D1, RSPH1, RSPH10B2, RSPH14, RSPH3, RSPH4A, RSPH6A, RSPH9, RSPO1, RSPO2, RSPO3,
RSPO4, RSPRY1, RSRC1, RSRC2, RSRP1, RSU1, RTBDN, RTCA, RTCB, RTEL1, RTEL1-TNFRSF6B, RTF1, RTF2, RTKN, RTKN2, RTL10, RTL5, RTL6, RTL8A, RTL8B, RTL8C, RTN1, RTN2, RTN3, RTN4,
RTN4IP1, RTN4R, RTN4RL1, RTN4RL2, RTP1, RTP4, RTP5, RTRAF, RTTN, RUBCN, RUBCNL, RUFY1, RUFY2, RUFY3, RUFY4, RUMY1, RUMY2, RUNDC1, RUNDC3A, RUNDC3B, RUNX1, RUNX1T1, RUNX2, RUNX3, RUSC1,
RUSC2, RUSF1, RUVBL1, RUVBL2, RWDD1, RWDD2A, RWDD2B, RWDD3, RWDD4, RXFP3, RXFP4, RXRA, RXRB, RXRG, RXYLT1, RYBP, RYK, RYR1, RYR2, RYR3, S100A1, S100A10, S100A11, S100A12, S100A13,
S100A14, S100A16, S100A2, S100A4, S100A6, S100A7A, S100A8, S100A9, S100B, S100G, S100P, S100PBP, S1PR1, S1PR2, S1PR3, S1PR4, S1PR5, SAA1, SAA2, SAA2-SAA4, SAAL1, SAC3D1, SACK1A, SACK1B, SACK1C,
SACK1D, SACK1E, SACK1F, SACK1G, SACK1H, SACM1L, SACS, SAE1, SAFB, SAFB2, SAG, SAGE1, SALL1, SALL2, SALL4, SAMD10, SAMD11, SAMD12, SAMD13, SAMD14, SAMD15, SAMD4A, SAMD4B, SAMD5, SAMD8,
SAMD9, SAMHD1, SAMM50, SAMSN1, SAMTOR, SANBR, SAP130, SAP18, SAP25, SAP30, SAP30BP, SAP30L, SAPCD1, SAPCD2, SAR1A, SAR1B, SARAF, SARDH, SARM1, SARNP, SARS1, SARS2, SART1, SART3, SASH1,
SASH3, SASS6, SAT1, SAT2, SATB1, SATB2, SAV1, SAXO1, SAXO2, SAXO4, SAXO5, SAXO6, SAYSD1, SBDS, SBF1, SBF2, SBK1, SBK2, SBNO1, SBNO2, SBSPON, SC5D, SCAF1, SCAF11, SCAF4,
SCAF8, SCAI, SCAMP1, SCAMP2, SCAMP3, SCAMP4, SCAMP5, SCAND1, SCAND3, SCAP, SCAPER, SCARA3, SCARA5, SCARB1, SCARB2, SCARF1, SCARF2, SCCPDH, SCD, SCD5, SCFD1, SCFD2, SCG2, SCG3, SCG5,
SCGB1C2, SCGB1D2, SCGB2A1, SCGB3A1, SCGN, SCHIP1, SCIN, SCLT1, SCLY, SCMH1, SCML1, SCML2, SCML4, SCN11A, SCN1A, SCN1B, SCN2A, SCN3A, SCN3B, SCN4A, SCN4B, SCN5A, SCN8A, SCN9A, SCNM1,
SCNN1A, SCNN1B, SCNN1D, SCNN1G, SCO1, SCO2, SCOC, SCP2, SCPEP1, SCRIB, SCRN1, SCRN2, SCRN3, SCRT1, SCTR, SCUBE1, SCUBE2, SCUBE3, SCYL1, SCYL2, SCYL3, SDAD1, SDC1, SDC2, SDC3,
SDC4, SDCBP, SDCBP2, SDCCAG8, SDE2, SDF2, SDF2L1, SDF4, SDHA, SDHAF1, SDHAF2, SDHAF3, SDHAF4, SDHB, SDHC, SDHD, SDK1, SDK2, SDR16C5, SDR39U1, SDS, SDSL, SEC11A, SEC11C, SEC13,
SEC14L1, SEC14L2, SEC14L4, SEC14L5, SEC14L6, SEC16A, SEC16B, SEC22A, SEC22B, SEC22C, SEC23A, SEC23B, SEC23IP, SEC24A, SEC24B, SEC24C, SEC24D, SEC31A, SEC31B, SEC61A1, SEC61A2, SEC61B, SEC61G, SEC62, SEC63,
SECISBP2, SECISBP2L, SECTM1, SEH1L, SEL1L, SEL1L2, SEL1L3, SELE, SELENBP1, SELENOF, SELENOH, SELENOI, SELENOK, SELENOM, SELENON, SELENOO, SELENOP, SELENOS, SELENOT, SELENOV, SELENOW, SELL, SELPLG, SEM1, SEMA3A,
SEMA3B, SEMA3C, SEMA3D, SEMA3F, SEMA3G, SEMA4A, SEMA4B, SEMA4C, SEMA4D, SEMA4F, SEMA4G, SEMA5A, SEMA5B, SEMA6A, SEMA6B, SEMA6C, SEMA6D, SEMA7A, SENP1, SENP2, SENP3, SENP5, SENP6, SENP7, SENP8,
SEPHS1, SEPHS2, SEPSECS, SEPTIN1, SEPTIN10, SEPTIN11, SEPTIN12, SEPTIN2, SEPTIN3, SEPTIN4, SEPTIN5, SEPTIN6, SEPTIN7, SEPTIN8, SEPTIN9, SERAC1, SERBP1, SERF2, SERGEF, SERHL2, SERINC1, SERINC2, SERINC3, SERINC4, SERINC5,
SERP1, SERP2, SERPINA1, SERPINB1, SERPINB5, SERPINB6, SERPINB8, SERPINB9, SERPINE1, SERPINE2, SERPINF1, SERPING1, SERPINH1, SERPINI1, SERTAD1, SERTAD2, SERTAD3, SERTAD4, SERTM1, SESN1, SESN2, SESN3, SESTD1, SET, SETBP1,
SETD1A, SETD1B, SETD2, SETD3, SETD4, SETD5, SETD6, SETD7, SETD9, SETDB1, SETDB2, SETMAR, SETX, SEZ6, SEZ6L, SEZ6L2, SF1, SF3A1, SF3A2, SF3A3, SF3B1, SF3B2, SF3B3, SF3B4, SF3B5,
SF3B6, SFI1, SFMBT1, SFMBT2, SFN, SFPQ, SFR1, SFRP1, SFRP4, SFSWAP, SFT2D1, SFT2D2, SFT2D3, SFTA2, SFTA3, SFTPA1, SFTPB, SFTPC, SFTPD, SFXN1, SFXN2, SFXN3, SFXN4, SFXN5, SGCA,
SGCB, SGCE, SGF29, SGIP1, SGK1, SGK2, SGK3, SGMS1, SGMS2, SGO1, SGO2, SGPL1, SGPP1, SGSH, SGSM1, SGSM2, SGSM3, SGTA, SGTB, SH2B1, SH2B2, SH2B3, SH2D1A, SH2D2A, SH2D3A,
SH2D3C, SH2D4A, SH2D4B, SH2D5, SH2D6, SH2D7, SH3BGR, SH3BGRL, SH3BGRL2, SH3BGRL3, SH3BP1, SH3BP2, SH3BP4, SH3BP5, SH3BP5L, SH3D19, SH3GL1, SH3GL2, SH3GL3, SH3GLB1, SH3GLB2, SH3KBP1, SH3PXD2A, SH3PXD2B, SH3RF1,
SH3RF2, SH3RF3, SH3TC1, SH3TC2, SH3YL1, SHANK1, SHANK2, SHANK3, SHARPIN, SHB, SHBG, SHC1, SHC2, SHC4, SHCBP1, SHCBP1L, SHD, SHE, SHF, SHFL, SHH, SHISA2, SHISA3, SHISA4, SHISA5,
SHISA6, SHISA7, SHISA8, SHISA9, SHISAL1, SHISAL2A, SHISAL2B, SHKBP1, SHLD1, SHLD2, SHLD3, SHMT1, SHMT2, SHOC1, SHOC2, SHOX, SHOX2, SHPK, SHPRH, SHQ1, SHROOM1, SHROOM2, SHROOM3, SHROOM4, SHTN1,
SIAE, SIAH1, SIAH2, SIDT1, SIDT2, SIGIRR, SIGLEC1, SIGLEC10, SIGLEC11, SIGLEC15, SIGLEC6, SIGLEC9, SIGMAR1, SIK2, SIK3, SIKE1, SIL1, SIM1, SIM2, SIMC1, SIN3A, SIN3B, SINHCAF, SIPA1, SIPA1L1,
SIPA1L3, SIRAL1, SIRAL2, SIRPA, SIRPB1, SIRPB2, SIRPG, SIRT1, SIRT2, SIRT3, SIRT4, SIRT5, SIRT6, SIRT7, SIVA1, SIX1, SIX2, SIX4, SIX5, SKA1, SKA2, SKA3, SKAP2, SKI, SKIC2,
SKIC3, SKIC8, SKIDA1, SKIL, SKOR1, SKOR2, SKP1, SKP2, SLA, SLA2, SLAIN1, SLAIN2, SLBP, SLC10A3, SLC10A5, SLC10A7, SLC11A1, SLC11A2, SLC12A1, SLC12A2, SLC12A3, SLC12A4, SLC12A5, SLC12A6, SLC12A7,
SLC12A8, SLC12A9, SLC13A3, SLC13A4, SLC13A5, SLC14A2, SLC15A1, SLC15A2, SLC15A3, SLC15A4, SLC16A1, SLC16A10, SLC16A11, SLC16A12, SLC16A13, SLC16A14, SLC16A2, SLC16A3, SLC16A4, SLC16A5, SLC16A6, SLC16A7, SLC16A8, SLC16A9, SLC17A3,
SLC17A5, SLC17A7, SLC17A9, SLC18A1, SLC18A2, SLC18B1, SLC19A1, SLC19A2, SLC19A3, SLC1A1, SLC1A2, SLC1A3, SLC1A4, SLC1A5, SLC1A6, SLC1A7, SLC20A1, SLC20A2, SLC22A11, SLC22A12, SLC22A15, SLC22A16, SLC22A17, SLC22A2, SLC22A23,
SLC22A3, SLC22A31, SLC22A4, SLC22A5, SLC22A6, SLC22A8, SLC23A1, SLC23A2, SLC24A1, SLC24A4, SLC25A1, SLC25A10, SLC25A11, SLC25A12, SLC25A13, SLC25A14, SLC25A15, SLC25A16, SLC25A17, SLC25A18, SLC25A19, SLC25A2, SLC25A20, SLC25A21, SLC25A22,
SLC25A23, SLC25A24, SLC25A25, SLC25A26, SLC25A27, SLC25A28, SLC25A29, SLC25A3, SLC25A30, SLC25A31, SLC25A32, SLC25A33, SLC25A34, SLC25A35, SLC25A36, SLC25A37, SLC25A38, SLC25A39, SLC25A4, SLC25A40, SLC25A42, SLC25A43, SLC25A44, SLC25A45, SLC25A46,
SLC25A47, SLC25A48, SLC25A5, SLC25A51, SLC25A52, SLC25A53, SLC25A6, SLC26A1, SLC26A10P, SLC26A11, SLC26A2, SLC26A4, SLC26A5, SLC26A6, SLC26A8, SLC26A9, SLC27A1, SLC27A2, SLC27A3, SLC27A4, SLC27A5, SLC27A6, SLC29A1, SLC29A2, SLC29A3,
SLC29A4, SLC2A1, SLC2A10, SLC2A11, SLC2A12, SLC2A13, SLC2A14, SLC2A3, SLC2A4, SLC2A4RG, SLC2A5, SLC2A6, SLC2A7, SLC2A8, SLC2A9, SLC30A1, SLC30A10, SLC30A2, SLC30A3, SLC30A4, SLC30A5, SLC30A6, SLC30A7, SLC30A8, SLC30A9,
SLC31A1, SLC31A2, SLC32A1, SLC33A1, SLC33A2, SLC34A1, SLC34A2, SLC34A3, SLC35A1, SLC35A2, SLC35A3, SLC35A4, SLC35A5, SLC35B1, SLC35B2, SLC35B3, SLC35B4, SLC35C1, SLC35D1, SLC35D2, SLC35D3, SLC35D4, SLC35E1, SLC35E2A, SLC35E2B,
SLC35E3, SLC35E4, SLC35F2, SLC35F3, SLC35F5, SLC35F6, SLC35G1, SLC35G2, SLC35G3, SLC35G4, SLC35G5, SLC35H1, SLC36A1, SLC36A3, SLC36A4, SLC37A1, SLC37A2, SLC37A3, SLC38A1, SLC38A10, SLC38A12, SLC38A2, SLC38A3, SLC38A4, SLC38A5,
SLC38A6, SLC38A7, SLC38A8, SLC38A9, SLC39A1, SLC39A10, SLC39A11, SLC39A12, SLC39A13, SLC39A14, SLC39A3, SLC39A4, SLC39A6, SLC39A7, SLC39A8, SLC39A9, SLC3A2, SLC40A1, SLC41A1, SLC41A2, SLC41A3, SLC43A1, SLC43A2, SLC43A3, SLC44A1,
SLC44A2, SLC44A3, SLC44A4, SLC45A1, SLC45A2, SLC45A3, SLC45A4, SLC46A1, SLC46A2, SLC46A3, SLC47A1, SLC47A2, SLC48A1, SLC49A3, SLC49A4, SLC4A1, SLC4A10, SLC4A11, SLC4A1AP, SLC4A2, SLC4A3, SLC4A5, SLC4A7, SLC4A8, SLC4A9,
SLC50A1, SLC51A, SLC51B, SLC52A1, SLC52A2, SLC52A3, SLC5A1, SLC5A11, SLC5A2, SLC5A3, SLC5A5, SLC5A6, SLC60A1, SLC60A2, SLC61A1, SLC66A1, SLC66A1LP, SLC66A2, SLC66A3, SLC67A1, SLC67A1-AS, SLC67A2, SLC68A1, SLC6A11, SLC6A12,
SLC6A13, SLC6A15, SLC6A18, SLC6A19, SLC6A2, SLC6A20, SLC6A3, SLC6A4, SLC6A6, SLC6A7, SLC6A8, SLC6A9, SLC71A1, SLC71A2, SLC71A3P, SLC75A1, SLC7A1, SLC7A10, SLC7A11, SLC7A2, SLC7A4, SLC7A5, SLC7A6, SLC7A6OS, SLC7A7,
SLC7A8, SLC7A9, SLC8A1, SLC8A2, SLC8A3, SLC8B1, SLC9A1, SLC9A2, SLC9A3, SLC9A4, SLC9A5, SLC9A6, SLC9A7, SLC9A8, SLC9B1, SLC9B2, SLC9C1, SLC9D1, SLCO2A1, SLCO2B1, SLCO3A1, SLCO4A1, SLCO4C1, SLCO5A1, SLCO6A1,
SLF1, SLF2, SLFN11, SLFN12, SLFN12L, SLFN13, SLFN5, SLFNL1, SLIRP, SLIRP-OT1, SLIT1, SLIT3, SLITRK4, SLITRK5, SLK, SLMAP, SLPI, SLTM, SLU7, SLX4, SLX4IP, SLX9, SMAD1, SMAD2, SMAD3,
SMAD4, SMAD5, SMAD6, SMAD7, SMAD9, SMAGP, SMAP1, SMAP2, SMARCA1, SMARCA2, SMARCA4, SMARCA5, SMARCAD1, SMARCAL1, SMARCB1, SMARCC1, SMARCC2, SMARCD1, SMARCD2, SMARCD3, SMARCE1, SMC1A, SMC1B, SMC2, SMC3,
SMC4, SMC5, SMC6, SMCHD1, SMCO2, SMCO4, SMCP, SMCR8, SMDT1, SMG1, SMG5, SMG6, SMG7, SMG8, SMG9, SMIM1, SMIM10, SMIM10L1, SMIM10L2A, SMIM10L2B, SMIM12, SMIM13, SMIM14, SMIM15, SMIM19,
SMIM20, SMIM22, SMIM24, SMIM26, SMIM29, SMIM30, SMIM32, SMIM36, SMIM43, SMIM5, SMIM7, SMIM8, SMKR1, SMN1, SMNDC1, SMO, SMOC1, SMOC2, SMOX, SMPD1, SMPD2, SMPD3, SMPD4, SMPDL3A, SMPDL3B,
SMR3B, SMS, SMTN, SMTNL1, SMTNL2, SMU1, SMUG1, SMURF1, SMURF2, SMYD2, SMYD3, SMYD4, SMYD5, SNAI1, SNAI2, SNAI3, SNAP23, SNAP25, SNAP29, SNAP47, SNAP91, SNAPC1, SNAPC2, SNAPC3, SNAPC4,
SNAPC5, SNAPIN, SNCA, SNCAIP, SNCB, SNCG, SND1, SNED1, SNF8, SNIP1, SNN, SNORC, SNPH, SNRK, SNRNP200, SNRNP25, SNRNP27, SNRNP35, SNRNP40, SNRNP48, SNRNP70, SNRPA, SNRPA1, SNRPB, SNRPB2,
SNRPC, SNRPD1, SNRPD2, SNRPD3, SNRPE, SNRPF, SNRPG, SNRPN, SNTA1, SNTB1, SNTB2, SNTG1, SNTG2, SNU13, SNUPN, SNURF, SNW1, SNX1, SNX10, SNX11, SNX12, SNX13, SNX14, SNX15, SNX16,
SNX17, SNX18, SNX19, SNX2, SNX20, SNX21, SNX22, SNX24, SNX25, SNX27, SNX29, SNX3, SNX30, SNX31, SNX32, SNX33, SNX4, SNX5, SNX6, SNX7, SNX8, SNX9, SOAT1, SOAT2, SOBP,
SOCS1, SOCS2, SOCS3, SOCS4, SOCS5, SOCS6, SOCS7, SOD1, SOD2, SOHLH2, SON, SORBS1, SORBS2, SORBS3, SORCS2, SORCS3, SORD, SORL1, SORT1, SOS1, SOS2, SOST, SOWAHA, SOWAHB, SOWAHC,
SOWAHD, SOX1, SOX10, SOX12, SOX13, SOX15, SOX18, SOX2, SOX21, SOX3, SOX5, SOX6, SOX7, SOX9, SP1, SP100, SP110, SP140, SP140L, SP2, SP3, SP4, SP5, SP6, SP7,
SP8, SP9, SPA17, SPAAR, SPACA1, SPACA4, SPACA5, SPACA6, SPACA9, SPACDR, SPAG1, SPAG16, SPAG17, SPAG4, SPAG5, SPAG7, SPAG8, SPAG9, SPAM1, SPANXB1, SPARC, SPART, SPAST, SPATA1, SPATA12,
SPATA13, SPATA16, SPATA17, SPATA2, SPATA20, SPATA22, SPATA24, SPATA2L, SPATA3, SPATA31F3, SPATA32, SPATA33, SPATA4, SPATA6, SPATA6L, SPATA7, SPATC1, SPATC1L, SPATS1, SPATS2, SPATS2L, SPC24, SPC25, SPCS1, SPCS2,
SPCS3, SPDL1, SPDYA, SPDYC, SPDYE4, SPECC1, SPECC1L, SPEF2, SPEG, SPEM1, SPEN, SPESP1, SPG11, SPG21, SPG7, SPHK1, SPHK2, SPI1, SPIB, SPICE1, SPIDR, SPIN1, SPIN2A, SPIN2B, SPIN3,
SPIN4, SPINDOC, SPINK2, SPINK4, SPINK5, SPINT1, SPINT2, SPIRE1, SPIRE2, SPMAP2, SPMAP2L, SPMIP10, SPMIP4, SPMIP5, SPMIP6, SPMIP8, SPN, SPNS1, SPNS2, SPNS3, SPO11, SPOCD1, SPOCK1, SPOCK2, SPOCK3

Transcription factor: INTS11 (integrator complex subunit 11)
